Organism: Homo sapiens
Source: Harmonizome dataset DepMap CRISPR Gene Dependency
Set type: cell line
Association: gene-cell line associations by sensitivity of cell line to gene knockdown
Measurement: relative cell proliferation

Genes (284):
TAB2, PLAA, RBCK1, DYNLT2B, CPSF7, KDM4A, PSD, ITGB3, C1QTNF3, PSG9, SLC45A2, TRAF3, SAXO4, SOX17, RBM27, TRAF6, HIPK4, KRT6B, HOMER2, ZDHHC19, ADCY7, RNF214, TFG, TAFA3, RFX2,
FAM110A, MCFD2, USP14, SEMA4G, ZNF226, NGLY1, PCP2, CYP17A1, ARSG, CCNE1, MAPT, TNFSF14, LBX1, WNT10B, CGA, MDFIC, ANKS3, FBXW7, MKLN1, CDH6, NCOA5, OR6C68, S1PR2, AAAS, FADS1,
RIMS1, TPST1, NFE2L1, MAP3K7, ZNF385A, ZNF638, HSPA13, TMC3, IMPG1, ATG9A, OR13F1, RNF31, P2RY2, CCDC97, DDI2, KRTAP19-4, GAST, ARMCX4, ZNF853, DCX, APOA4, ZNF644, PFN3, TXNDC16, NELL2,
PTK2B, RXFP3, CORIN, IL1R1, KLHL22, ZNF225, ROPN1B, TENT5C, ANKRD6, NEUROG1, XPR1, RAB40A, PSTPIP1, SLC25A31, PROB1, SLC68A1, CX3CR1, CARD14, SLC4A3, KRTAP9-9, PSPN, GNAT1, CRNN, AFP, TBK1,
PDCD6, VPS36, FBXO42, DLG1, TACR2, RXFP4, LIPE, BIN3, UBL4B, ZNF575, GRM6, OR2AP1, CD2, KCNN4, MALL, OR1K1, NELL1, DLG5, DIRAS1, CENPO, MUC20, KRT2, FADD, SRGN, KMT2E,
NKAPL, KRTAP3-1, SELENBP1, APOD, PSKH2, WIZ, CCDC6, DLEU7, WBP1L, PRDM2, CD163, OGFR, ZNF576, FBXL20, OCSTAMP, HFE, LOXHD1, GPR17, MCC, GPR3, OTUB1, RNF14, SDR16C5, RPH3AL, PRSS38,
ATXN7L3, IKBKG, CIMIP2C, KIDINS220, NECTIN4, UAP1, HNF1B, CD53, MAN2A2, NPM3, PRUNE2, FSTL4, ACE2, CEP19, KIAA2013, KRTAP10-2, MYH15, ASH1L, KRT18, ZNF689, SYNDIG1, NEDD9, PSRC1, LGALS7B, EML3,
NMB, MTMR4, ELK1, XIRP1, ZFR, OR2B6, KRTAP9-1, OR5A1, OR8S1, SIPA1, ZMYM6, SAMD10, NUDT8, NSFL1C, OR5P2, TM7SF2, SLC25A45, ECT2L, ASIC4, MEGF8, PUM1, PWWP3B, VEGFB, OR5D16, SCN4A,
EN1, SLC67A1, SLC34A1, PGAM4, TESMIN, PLEKHG2, TRAF2, SALL1, LUZP4, DHX34, ATG3, ZAP70, EFNA5, ZNF559, APOC2, STRIP1, DUS3L, ZBTB10, OR5B21, SYCP2L, NPR1, CCL23, CENPP, PARD3, CLVS2,
APOA2, CHCHD5, GSDMA, SPMIP6, SERPINC1, YTHDF2, TLCD2, FES, CCDC120, AP2A2, IAPP, SHBG, DDRGK1, LAMB4, SPEM2, AVPR1B, TMEM170B, HTR3A, EMC2, OR5K1, TBC1D16, MARK2, OR10H4, PLB1, SLC4A9,
CBLL1, GPIHBP1, OR2M5, DGLUCY, KRTAP6-1, OR7G3, NRXN2, PCDHB5, RIPPLY1, TMEM127, C15orf40, COMP, SNX7, SLC35D3, MAP4K2, ZDHHC24, FGF21, PCDHB13, STC1, OR51B4, PABIR2, ARID5A, MAB21L2, TMEM79, SLC51A,
SMR3A, PTGER2, OPRK1, RAX2, PSMD10, AGAP2, PPCS, RRAGD, TSPYL5

Gene list: EFO21
Serous Ovarian Cancer cell line (Cancer Dependency Map)
Link: https://depmap.org/portal/cell_line/ACH-000308
